Ectodermal dysplasia 17 with or without limb malformations
Rattus norvegicus, Rat Genome Database disease ontology annotations

A disease characterized by hypohidrosis and hair and tooth anomalies, with milder nail changes. Caused by heterozygous mutation in the LEF1 gene on chromosome 4q25.

Identifier: DOID:9009345
Synonyms: ECTD17
Parent terms: is a hypohidrotic ectodermal dysplasia
Evidence codes: ISO sequence orthology

Genes annotated directly (1):
- Lef1 (lymphoid enhancer binding factor 1): ISO from OMIM; ISO from ClinVar PMID:25741868
